# Acute erythroleukemia - M6a subtype

Organism: Homo sapiens
Source: DisGeNET, curated associations
Class: Disease or Syndrome

Associated genes (8):
- FLT3 (fms related receptor tyrosine kinase 3): score 0.30; CTD; 1 papers
- HOXB9 (homeobox B9): score 0.30; CTD; 1 papers
- KMT2A (lysine methyltransferase 2A): score 0.30; CTD; 1 papers
- NPM1 (nucleophosmin 1): score 0.30; CTD; 1 papers
- NUP98 (nucleoporin 98 and 96 precursor): score 0.30; CTD; 1 papers
- RB1 (RB transcriptional corepressor 1): score 0.30; CTD; 1 papers
- TP53 (tumor protein p53): score 0.30; CTD; 1 papers
- DDX41 (DEAD-box helicase 41): score 0.30; CTD; 1 papers

UMLS: C2930975
